Organism: Homo sapiens
Source: DisGeNET, curated associations
Class: Neoplastic Process

Associated genes (25):
- KRAS (KRas proto-oncogene, GTPase): score 0.62; CGI, CTD; 1 papers
- BRAF (B-Raf proto-oncogene, serine/threonine kinase): score 0.60; CGI, CTD; 1 papers
- NF1 (neurofibromin 1): score 0.47; CTD; 2 papers
- KIAA1549 (KIAA1549): score 0.40; CTD; 1 papers
- FGFR1 (fibroblast growth factor receptor 1): score 0.39; CTD; 1 papers
- HIF1A (hypoxia inducible factor 1 subunit alpha): score 0.31; CTD; 1 papers
- NTRK2 (neurotrophic receptor tyrosine kinase 2): score 0.31; CTD; 1 papers
- PTPN11 (protein tyrosine phosphatase non-receptor type 11): score 0.31; CTD; 1 papers
- HEY2 (hes related family bHLH transcription factor with YRPW motif 2): score 0.31; CTD; 1 papers
- ACVR1 (activin A receptor type 1): score 0.30; CTD; 1 papers
- AR (androgen receptor): score 0.30; CTD; 1 papers
- ESR1 (estrogen receptor 1): score 0.30; CTD; 1 papers
- ESR2 (estrogen receptor 2): score 0.30; CTD; 1 papers
- HGF (hepatocyte growth factor): score 0.30; CTD; 1 papers
- MET (MET proto-oncogene, receptor tyrosine kinase): score 0.30; CTD; 1 papers
- MMP3 (matrix metallopeptidase 3): score 0.30; CTD; 1 papers
- MMP9 (matrix metallopeptidase 9): score 0.30; CTD; 1 papers
- NOTCH1 (notch receptor 1): score 0.30; CTD; 1 papers
- NOTCH2 (notch receptor 2): score 0.30; CTD; 1 papers
- NCOA3 (nuclear receptor coactivator 3): score 0.30; CTD; 1 papers
- LATS1 (large tumor suppressor kinase 1): score 0.30; CTD; 1 papers
- NDRG1 (N-myc downstream regulated 1): score 0.30; CTD; 1 papers
- DLL3 (delta like canonical Notch ligand 3): score 0.30; CTD; 1 papers
- HEY1 (hes related family bHLH transcription factor with YRPW motif 1): score 0.30; CTD; 1 papers
- LATS2 (large tumor suppressor kinase 2): score 0.30; CTD; 1 papers

Disease: Pilocytic Astrocytoma
UMLS: C0334583
